Organism: Homo sapiens
Source: Enrichr library Rare Diseases GeneRIF ARCHS4 Predictions
Set type: genes associated with a disease
Resource: https://www.ncbi.nlm.nih.gov/gene/about-generif

Genes (200):
ABL1, ACTN1, ACTN4, ADAM9, ADAMTS2, ADGRA2, AFAP1, AKT1, ANGPTL2, ANKRD52, ANO6, APLP2, ARHGEF17, ATP2B4, ATRN, BCAR1, BGN, BMP1, CALD1, CALR, CALU, CAPN2, CAVIN1, CCDC80, CCN2,
CD151, CD248, CD276, CD81, CDC42BPB, CDC42EP1, CDH11, CHPF, CHPF2, CKAP4, CLIC4, CLMP, CNOT12, COL12A1, COL16A1, COL1A1, COL1A2, COL3A1, COL4A2, COL5A1, COL5A2, COL6A1, COL6A2, COL6A3, COPZ2,
CREB3L1, CRIM1, CRTAP, CTHRC1, CTNNA1, CYB5R3, CYTH3, DAG1, DAPK3, DDR2, ECE1, EFEMP2, EHD2, EMILIN1, ERGIC1, EVC, EXT1, EXT2, FBLN2, FBLN5, FBN1, FKBP10, FKBP9, FLNA, FN1,
FNDC3B, FRMD6, FSTL1, GALNT10, GALNT2, GANAB, GAS6, GNG12, GPC1, GPR107, HDLBP, HEG1, HTRA1, IGFBP4, IGFBP6, INF2, INPPL1, ITGA11, ITGB1, ITGB5, JCAD, KANK2, KIRREL1, LAMA4, LAMB1,
LAMB2, LAMC1, LAMP1, LASP1, LGALS1, LMNA, LOX, LOXL1, LOXL2, LRP1, LTBP1, LTBP2, LZTS2, MAP4, MARVELD1, MFGE8, MGAT4B, MMP14, MMP2, MRC2, MRGPRF, MXRA7, MXRA8, MYH9, MYL9,
MYO1C, MYOF, NAGLU, NDST1, NFE2L1, NIBAN2, NID1, NID2, NOMO1, NOMO2, NOTCH2, NUCB1, OSMR, P3H3, P4HB, PARVA, PCDHGB5, PCOLCE, PDGFRB, PLOD1, PLOD3, PLXNB2, POFUT2, PRRX1, PTK7,
PVR, PXDC1, PXDN, RAB11FIP5, RCN3, RHBDF1, RRAS, RRBP1, SCARF2, SDF4, SEC61A1, SELENON, SERPINH1, SH3BP4, SH3PXD2A, SH3PXD2B, SHC1, SLC12A4, SLC39A13, SLC39A7, SLC4A2, SMTN, SNX33, SORBS3, SPARC,
SSC5D, STC2, SURF4, SYDE1, TAGLN, TAOK2, TBC1D9B, TEAD1, TGFBI, THBS1, TIMP2, TLN1, TNS3, TPM4, TRAM2, TRIO, TSPAN4, TTYH3, VASN, VEGFC, VIM, WDR1, ZC3H7B, ZDHHC5, ZNF469

Gene list: Schwartz Jampel syndrome type 1
